Organism: Homo sapiens
Source: Harmonizome dataset GO Biological Process Annotations 2015
Set type: biological process

Genes (35):
- AKT1 (AKT serine/threonine kinase 1)
- AKT2 (AKT serine/threonine kinase 2)
- AP2A1 (adaptor related protein complex 2 subunit alpha 1)
- C1QTNF2 (C1q and TNF related 2)
- CLTC (clathrin heavy chain)
- DYRK2 (dual specificity tyrosine phosphorylation regulated kinase 2)
- EGF (epidermal growth factor)
- ENPP1 (ectonucleotide pyrophosphatase/phosphodiesterase 1)
- EPM2AIP1 (EPM2A interacting protein 1)
- GCK (glucokinase)
- GFPT1 (glutamine--fructose-6-phosphate transaminase 1)
- GRB10 (growth factor receptor bound protein 10)
- GSK3A (glycogen synthase kinase 3 alpha)
- GSK3B (glycogen synthase kinase 3 beta)
- IGF1 (insulin like growth factor 1)
- IGF2 (insulin like growth factor 2)
- INPP5K (inositol polyphosphate-5-phosphatase K)
- INS (insulin)
- INSR (insulin receptor)
- IRS1 (insulin receptor substrate 1)
- IRS2 (insulin receptor substrate 2)
- MTOR (mechanistic target of rapamycin kinase)
- NFKB1 (nuclear factor kappa B subunit 1)
- PASK (PAS domain containing serine/threonine kinase)
- PDGFB (platelet derived growth factor subunit B)
- PPP1CA (protein phosphatase 1 catalytic subunit alpha)
- PPP1CB (protein phosphatase 1 catalytic subunit beta)
- PPP1R3B (protein phosphatase 1 regulatory subunit 3B)
- PPP1R3D (protein phosphatase 1 regulatory subunit 3D)
- PPP1R3F (protein phosphatase 1 regulatory subunit 3F)
- PPP1R3G (protein phosphatase 1 regulatory subunit 3G)
- PTH (parathyroid hormone)
- SELENOS (selenoprotein S)
- SORBS1 (sorbin and SH3 domain containing 1)
- TGFB1 (transforming growth factor beta 1)

Gene list: regulation of polysaccharide biosynthetic process
Any process that modulates the frequency, rate or extent of the chemical reactions and pathways resulting in the formation of polysaccharides. (Gene Ontology, GO_0032885)
Link: http://amigo.geneontology.org/amigo/term/GO:0032885
